# 15475448-Table2

Organism: Homo sapiens
Source: Harmonizome dataset GeneSigDB Published Gene Signatures
Set type: PubMedID
Association: gene-PubMedID associations by PubMedID of publication reporting gene signature
Measurement: association by data aggregation

Genes (36):
ACACA, ADCY1, AQP4, ARL1, BNIP3, CASR, CD47, DNAJB1, DUSP1, DUSP5, EIF2AK3, EXT2, GOLGB1, GRN, HPCAL4, ID4, IMMT, KRT8, MCM7, MEIS2, NF2, PKIA, PPP1R14C, PRKACB, PSG7,
QPCT, RAP2A, SCGB1A1, SELENBP1, SEZ6L, SLC1A1, SRR, TFRC, UBE2V1, USP7, ZFX

Study: PMID:15475448
Link: http://genesigdb.org/genesigdb/signaturedetail.jsp?signatureId=15475448-Table2
